microRNA set: regulation of receptor internalization (GO:0002090)
Species: Mus musculus
Database: miEAA, GO Annotations indirect mature

microRNAs (35):
- mmu-miR-1247-5p
- mmu-miR-17-5p
- mmu-miR-185-5p
- mmu-miR-1903
- mmu-miR-1969
- mmu-miR-223-3p
- mmu-miR-26a-5p
- mmu-miR-297b-3p
- mmu-miR-329-3p
- mmu-miR-335-3p
- mmu-miR-340-5p
- mmu-miR-3473a
- mmu-miR-34b-5p
- mmu-miR-362-3p
- mmu-miR-425-5p
- mmu-miR-466a-3p
- mmu-miR-466d-3p
- mmu-miR-466d-5p
- mmu-miR-466e-3p
- mmu-miR-466i-3p
- mmu-miR-466i-5p
- mmu-miR-466k
- mmu-miR-466l-5p
- mmu-miR-466m-3p
- mmu-miR-466n-3p
- mmu-miR-466o-3p
- mmu-miR-467g
- mmu-miR-5113
- mmu-miR-5119
- mmu-miR-541-5p
- mmu-miR-669m-3p
- mmu-miR-741-3p
- mmu-miR-875-5p
- mmu-miR-881-3p
- mmu-miR-882
